Organism: Homo sapiens
Source: Harmonizome dataset GeneRIF Biological Term Annotations
Set type: biological term
Association: gene-biological term associations from literature-supported statements describing functions of genes
Measurement: association by literature curation

Genes (10):
- NTRK2 (neurotrophic receptor tyrosine kinase 2)
- MAPK1 (mitogen-activated protein kinase 1)
- ARRB2 (arrestin beta 2)
- PLD2 (phospholipase D2)
- WWTR1 (WW domain containing transcription regulator 1)
- PLD1 (phospholipase D1)
- MAPK3 (mitogen-activated protein kinase 3)
- LRRK2 (leucine rich repeat kinase 2)
- HRAS (HRas proto-oncogene, GTPase)
- NTRK1 (neurotrophic receptor tyrosine kinase 1)

Set: extracellularsignalregulated
